# 19225562-TableS1

Organism: Homo sapiens
Source: Enrichr library GeneSigDB
Set type: gene signatures transcribed from tables of published papers
Resource: https://pubmed.ncbi.nlm.nih.gov/22110038/

Genes (427):
RP11-513I15.3, ITPR1, CTD-2522F11.1, FHL1, APP, SRPRA, MR1, CCDC47, CHRD, STAG2, SLC7A5, WSB2, TSPAN31, TSLIG3A, NAT10, SMARCD3, IGHA1, FOXM1, PTPRN2, DNAJC15, FOXK2, BUB1, GSDMB, EIF3M, CYP2J2,
UBD, CEP55, TRAF5, ATP6AP2, TBC1D8, SAT1, AC073621.1, RETREG2, VCP, RAPGEF3, CCNI, BNIP3L, ADH1B, ALDH3A2, TEDC1, MRPL2, JCHAIN, NEK3, TYMP, CCNB1, TES, SSBP1, PAICS, MRPL19, CDC25A,
DBF4, NOL6, ABCF1, TAP2, ILF3, HSD17B4, STOM, CCNE2, SCUBE2, MAF, C14orf132, AMFR, MCM4, COL9A3, BPGM, TMEM127, ACACB, ICAM3, MLLT3, OLFM1, NENF, SLC27A3, UBE2C, PRP4K, E2F5,
PADI2, MED24, MT1X, PUS7, SYCP2, AL160471.2, ASAH1, CEP57, TMPO, SPP1, TMEM132A, IGHD, GNE, ECT2, FTSJ3, HMGA1, IGHG1, PPAT, TCP1, CRYBB2P1, MORC2, QDPR, SPATA20, AGK, ZNF281,
TOP2A, MRPL42, OAS1, OSBPL8, FNBP1L, SLC30A1, ASAP2, GGH, CXCL10, XXBAC-BPG254F23.6, KIF20A, CKS2, PTPRK, PPM1G, LRIF1, ZIC1, CD47, CCT6A, CYBRD1, SLC49A3, SOX11, CFAP69, SMARCA4, CARM1, AP003115.1,
IDUA, YY1, ZC3HAV1, PDIA5, HNMT, LPAR1, TOR1AIP1, IGKV1D-13, MLH1, ADCY9, LEPR, EIF5B, TRIAP1, RNASE4, AC010170.1, ZBED4, YWHAQ, STK3, MAD2L1, SLC35F2, RP4-592A1.2, RP11-334A14.2, AC084031.1, CDH1, KDM1A,
POU2AF1, PPIL3, APOL1, ME3, ZNF277, ZNF331, COL13A1, JPT1, ISG15, SH3BGRL, ZHX3, RTCA, FAM20B, KLHL2, SHMT2, TMED2, MTAP, HNRNPA3, NUP205, MCM2, CTA-246H3.7, UBE2N, B4GALT5, TSR1, ATP2C1,
GNB5, LMNB1, ISG20, TBC1D5, MEOX2, SLC5A6, RRAS2, PPA1, RIGI, SEZ6L2, TNXA, ECM1, IGKC, CD302, PLCH1, IGHM, DDX17, CDC20, TOPORS, ABLIM3, PLAAT1, ACTR3B, SNX1, MAST4, SF3B3,
HYI, MAOA, MYO10, MAP3K12, BTN3A2, UBAP2, FGF13, PRC1, MANBA, TTK, EZH2, ENOSF1, EPHA4, REPS2, GPX4, MPPE1, NBN, IDO1, FMOD, FOS, CAPN6, APBA2, PDHA1, NR4A2, TDRD3,
SPCS3, H2BC8, MARCKSL1, APOL6, CHEK1, DACH1, CBS, KIAA1549L, SCGB2A1, TENT5A, TM2D1, TRPV6, ETFA, NDC80, DHRS1, HIP1R, CCNA2, ITM2C, SOS1, DUT, MELK, ODC1, SACM1L, GSTT1, THBD,
RSRP1, RNU1-1, RAD51AP1, KIF4A, RP11-111F16.2, ZMYND11, FBXO5, CDH3, CHD7, MBNL2, S100P, KRT81, CDKN2A, AF011889.5, RP11-700P18.1, GALNT3, AOX1, PDIA6, ZBTB38, AL110118.1, HMGB3, RPIA, SF3B1, SLC39A7, HLA-DQA1,
OAS2, ZBTB5, GINS1, PPIG, CFD, PSMC2, RPP40, TIMM23, ITPR3, SRSF6, MTFR1, VASH2, NRIP3, PTS, KRT7, GMDS, GAPVD1, IFIH1, TMEM121, TRPC1, HCFC1R1, MTHFD2, AC064843.2, TBC1D31, FOLH1B,
ESPL1, ARF4, TSPAN4, PHGDH, EPCAM, ZNF302, ZNF395, SNED1, SERBP1, CXCL11, ABCA8, ABHD2, PPARD, PARP12, KRT16, PDE4A, USP4, MAN2B2, IL13RA1, SINHCAF, AGTR1, RSAD2, SPAG5, FABP7, GABBR2,
AC023818.4, MYNN, NPM3, TFDP1, GLUL, PSMD12, DSG2, CAPRIN1, NME1-NME2, PSMD3, EIF5, ETV5, EHF, TSPAN8, SYT17, PSMB9, IGHV4-61, RP11-613E4.3, MRPS12, XK, TAP1, GMNN, RCOR3, GLI3, PEX6,
UROD, EIF3B, CDC37L1, CCDC59, DUSP14, FRAT2, SLC7A1, COLEC12, DSP, PTBP3, IGLC3, DNM1L, MPZL2, FBL, DLGAP5, IGKV3-20, AC044797.3, NLGN4X, RPS19, RRM2, TRAK1, STAP2, VEGFA, VPS37B, MAN1C1,
PTP4A2, MRTFB, MYBL1, IL1R1, PLAA, GLT8D1, ACP5, SSR1, GARS1, MIR650, STAT1, BIRC5, RB1, LAPTM4B, DSC2, SOX4, CRYL1, CDC42BPA, DDIT4, STYK1, RBM14, EFEMP1, FRMD4B, IGLJ3, PLAGL1,
CMC4, SDC1, KIF11, RAB13, AURKA, BUB1B, FABP4, SRPK1, GADD45G, ZNF688, C1GALT1, UBE2I, IGLV3-19, U2AF2, LRPAP1, CENPA, RMI1, F8, EFHC1, GGCT, DPP8, MT2A, CCL5, MRPL12, IL6R,
LANCL2, JADE3

Study: PMID:19225562
